Disease: idiopathic juvenile osteoporosis
Species: Xenopus tropicalis
Database: Alliance of Genome Resources disease annotations
Description: An osteoporosis with no known cause that is characterized by pain in the back and extremities, walking difficulties, multiple fractures, and radiological evidence of osteoporosis.
Identifier: DOID:12559
Synonyms: childhood-onset primary osteoporosis; idiopathic osteoporosis; juvenile osteoporosis; juvenile primary osteoporosis
Parent terms: is a osteoporosis
Evidence codes: IEA electronic annotation

Associated genes (2):
- gpr50 (G protein-coupled receptor 50): implicated via orthology, IEA based on Mtnr1a (Mmu)
- lrp5 (LDL receptor related protein 5): implicated via orthology, IEA based on LRP5 (Hsa)
